Organism: Homo sapiens
Source: miEAA, GO Annotations indirect mature

microRNAs (95):
hsa-let-7a-5p, hsa-let-7b-5p, hsa-let-7c-5p, hsa-let-7d-5p, hsa-let-7e-5p, hsa-let-7f-5p, hsa-let-7g-5p, hsa-let-7i-5p, hsa-miR-1-3p, hsa-miR-1205, hsa-miR-1252-3p, hsa-miR-125a-3p, hsa-miR-132-3p, hsa-miR-1321, hsa-miR-142-3p, hsa-miR-155-5p, hsa-miR-17-5p, hsa-miR-182-5p, hsa-miR-1827, hsa-miR-190a-3p, hsa-miR-1910-3p, hsa-miR-198, hsa-miR-19a-3p, hsa-miR-19b-3p, hsa-miR-202-3p,
hsa-miR-20a-5p, hsa-miR-211-3p, hsa-miR-2467-3p, hsa-miR-27b-3p, hsa-miR-297, hsa-miR-3065-5p, hsa-miR-30a-3p, hsa-miR-30a-5p, hsa-miR-3121-3p, hsa-miR-3149, hsa-miR-3163, hsa-miR-320c, hsa-miR-335-5p, hsa-miR-3529-3p, hsa-miR-3609, hsa-miR-3612, hsa-miR-3665, hsa-miR-377-5p, hsa-miR-379-3p, hsa-miR-380-3p, hsa-miR-410-3p, hsa-miR-411-3p, hsa-miR-4257, hsa-miR-4270, hsa-miR-4276,
hsa-miR-4302, hsa-miR-4418, hsa-miR-4441, hsa-miR-4450, hsa-miR-4458, hsa-miR-4495, hsa-miR-4500, hsa-miR-4528, hsa-miR-4537, hsa-miR-455-3p, hsa-miR-4637, hsa-miR-4655-5p, hsa-miR-4739, hsa-miR-4756-5p, hsa-miR-487b-3p, hsa-miR-491-5p, hsa-miR-5003-5p, hsa-miR-509-3-5p, hsa-miR-509-5p, hsa-miR-548c-3p, hsa-miR-567, hsa-miR-5680, hsa-miR-6086, hsa-miR-648, hsa-miR-6499-3p,
hsa-miR-650, hsa-miR-6511a-5p, hsa-miR-6516-5p, hsa-miR-657, hsa-miR-6733-3p, hsa-miR-675-3p, hsa-miR-6754-5p, hsa-miR-6756-5p, hsa-miR-6766-5p, hsa-miR-6777-5p, hsa-miR-6825-5p, hsa-miR-6857-5p, hsa-miR-6889-5p, hsa-miR-7-1-3p, hsa-miR-7-2-3p, hsa-miR-766-5p, hsa-miR-8084, hsa-miR-92a-2-5p, hsa-miR-92a-3p, hsa-miR-98-5p

microRNA set: behavioral response to pain (GO:0048266)
